Regulator: mmu-miR-741-3p
Species: Mus musculus
Database: RegNetwork

Targets (225):
4921539E11Rik, 6820408C15Rik, Abcc5, Abl1, Actc1, Actr1a, Adam10, Aff2, Aip, Akip1, Aldh18a1, Apobec4, Arhgap26, Arl15, Armcx2, Asph, Barhl1, Barx2, Basp1, BC049762, Bcor, Bloc1s6, Brd4, C130073F10Rik, C2cd2l,
C87414, Ca14, Ca4, Capzb, Ccdc122, Ccdc80, Ccdc88a, Ccl19, Ccnjl, Cd247, Cd34, Cdx1, Celf3, Chst4, Cnksr1, Cntd1, Col11a2, Coq10b, Cpne6, Crebzf, Crisp2, Crtac1, Crym, Csn1s1, Cyp11a1,
Cystm1, Derl2, Dlk1, Dmd, Dnajb3, Dock3, Dynll2, Dyrk1b, Efnb1, Epb41, Epc1, Esrrg, Fam78b, Fancl, Fbxl20, Fbxl5, Fhip1b, Frmpd4, Fshr, Fuz, Fyb1, Fyn, Fzd9, Gabrb2, Garnl3,
Gbx2, Gja5, Gm10280, Gnao1, Gpbp1, Haao, Hoxa1, Hoxa10, Hoxd1, Hs3st2, Hsd11b1, Hspbp1, Hyal2, Ier3ip1, Ireb2, Itgam, Itgb3, Kansl2, Kcnb1, Kdm5b, Kif1b, Klf2, Klhl29, Lmcd1, Lpcat3,
Lrguk, Lrrtm1, Ltn1, Lurap1l, Lypd4, Lyzl1, Magi2, Marcks, Mat2a, Max, Mb21d2, Mindy1, Mtmr4, Naa35, Nck1, Ndel1, Nell2, Nmu, Nr3c2, Nrcam, Nrxn3, Ntf5, Nup35, Nxph1, Oga,
Opcml, Opn5, Oser1, Pabir2, Pah, Pak5, Parpbp, Pcdh8, Pcdha10, Pcdha11, Pcdha12, Pcdha9, Pcdhac1, Pcdhac2, Peg10, Penk, Pex7, Pfkm, Phf7, Phldb1, Pigf, Polr1d, Pou4f2, Ppargc1a, Pramel39-ps,
Prkcq, Prl, Prl7a1, Prl8a9, Prlr, Psg19, Psg27, Ptprr, Pvt1, Pygm, Rab11fip1, Rab14, Rab38, Rad54l2, Rasl11b, Rerg, Rhoq, Rhox2e, Rit2, Rock2, Rras, Rtkn2, Rtl6, Samsn1, Scgb3a2,
Sgms1, Shisa7, Skida1, Slc16a10, Slc17a1, Slc2a1, Smgc, Smpd2, Snx27, Snx30, Spag6, Sprr2i, Sptbn1, St7l, Stra13, Sval3, Taok1, Tarbp2, Tbpl1, Tbx22, Tcf12, Tdh, Tecta, Tmbim1, Tmem106b,
Tmem237, Tmem39a, Tmem72, Tmem86a, Tmod4, Tmx4, Tor1aip2, Traf3, Traip, Trank1, Trim8, Trp63, Tspan9, Ubxn7, Umod, Vegfa, Vldlr, Xylt2, Zbtb4, Zbtb8a, Zc3hc1, Zfp644, Zfp704, Zfp784, Zfp91
